Mepyramine H1-Antihistamine Action
Rattus norvegicus, SMPDB, Enrichment Map gene sets

Identifier: SMP0057583
Note: members projected from human orthologs

Genes (7):
Gnaq, Gnb1, Hrh1, Itpr1, Nfkb1, Plcb1, Prkcb
